Organism: Homo sapiens
Source: DGIdb

Targets (10):
- AR (androgen receptor): DTC
- GLP1R (glucagon like peptide 1 receptor): DTC
- GMNN (geminin DNA replication inhibitor): DTC
- HSP90AA1 (heat shock protein 90 alpha family class A member 1): DTC
- HSPB1 (heat shock protein family B (small) member 1): DTC
- KDM4A (lysine demethylase 4A): DTC
- NFE2L2 (NFE2 like bZIP transcription factor 2): DTC
- PPARD (peroxisome proliferator activated receptor delta): DTC
- PTPN22 (protein tyrosine phosphatase non-receptor type 22): DTC
- SMAD3 (SMAD family member 3): DTC

Compound: CLOXYQUIN
